Organism: Homo sapiens
Source: Human Phenotype Ontology gene annotations

Genes with this phenotype in their diseases (2):
- ITPR1 (inositol 1,4,5-trisphosphate receptor type 1): spinocerebellar ataxia type 29 (OMIM:117360, 1/1)
- GRIK2 (glutamate ionotropic receptor kainate type subunit 2): neurodevelopmental disorder with impaired language and ataxia and with or without seizures (OMIM:619580, 1/11)

Phenotype: Congenital horizontal nystagmus
Horizontal nystagmus dating from or present at birth.
Identifier: HP:0007859
Synonyms: Nystagmus, congenital horizontal
Parent terms: is a Horizontal nystagmus; is a Congenital nystagmus
